# Prostaglandin signaling

Organism: Homo sapiens
Source: Harmonizome dataset WikiPathways Pathways 2024
Set type: pathway
Association: protein-pathway associations from curated pathways
Measurement: association by literature curation

Genes (33):
- CXCL10 (C-X-C motif chemokine ligand 10)
- CCL3 (C-C motif chemokine ligand 3)
- IL17A (interleukin 17A)
- CCL2 (C-C motif chemokine ligand 2)
- VEGFA (vascular endothelial growth factor A)
- PTGER4 (prostaglandin E receptor 4)
- PTGES (prostaglandin E synthase)
- IFNA1 (interferon alpha 1)
- CXCL9 (C-X-C motif chemokine ligand 9)
- IL12A (interleukin 12A)
- PIK3CG (phosphatidylinositol-4,5-bisphosphate 3-kinase catalytic subunit gamma)
- CASP1 (caspase 1)
- IL1B (interleukin 1 beta)
- IL1A (interleukin 1 alpha)
- CXCL8 (C-X-C motif chemokine ligand 8)
- IL6 (interleukin 6)
- TGFB1 (transforming growth factor beta 1)
- MMP9 (matrix metallopeptidase 9)
- CD28 (CD28 molecule)
- IRF7 (interferon regulatory factor 7)
- NLRP3 (NLR family pyrin domain containing 3)
- AREG (amphiregulin)
- CCR2 (C-C motif chemokine receptor 2)
- CSF1 (colony stimulating factor 1)
- CXCL1 (C-X-C motif chemokine ligand 1)
- PTGER2 (prostaglandin E receptor 2)
- NFKB1 (nuclear factor kappa B subunit 1)
- IFNG (interferon gamma)
- PYCARD (PYD and CARD domain containing)
- TNF (tumor necrosis factor)
- KLRD1 (killer cell lectin like receptor D1)
- IL17F (interleukin 17F)
- AHR (aryl hydrocarbon receptor)

Link: https://www.wikipathways.org/pathways/WP5088.html
